Organism: Mus musculus (genes given as human orthologs)
Source: Harmonizome dataset Allen Brain Atlas Adult Mouse Brain Tissue Gene Expression Profiles
Set type: tissue
Association: gene-tissue associations by differential expression of gene across tissues
Measurement: gene expression by in situ hybridization

High expression (907):
SH3GL3, ATXN7L3B, HOXA4, SLC45A2, VAMP2, RTP4, SH3BGRL, OR5I1, GNA14, XIRP2, SPATA19, PJVK, TRAPPC14, FREY1, PYY, GDPD3, ANKRD27, ALDH18A1, EEF1D, SLC17A9, SLC15A4, RUNX2, EBF2, SRPX, EEIG1,
LPCAT1, ARHGAP27, CEP152, RPS6KA2, FAM53C, PRDM1, GOLGA7, BRDT, KCNK16, TICAM1, BTNL2, MESP1, CPSF4, ZFHX3, HMGB4, IL18RAP, MMP12, PDGFRA, ZC3H12D, REG4, CHAC1, SPAG6, FAM50A, CDK5RAP3, PROM1,
NEO1, PRPF38A, ZSCAN20, GPX1, FANCL, PHF13, NIBAN1, DOK2, CLEC4M, EXOSC6, CTPS1, NEIL1, LGALS12, AGBL2, KLHL21, TSPAN4, APOBEC4, ARHGAP23, LSM14B, EPHA3, GALNT2, SIX3, IFT140, GC, CSF1,
TBPL2, CARD11, CES3, SEMA4D, SYT4, ERGIC2, UCN3, ERP27, JAM3, GPR22, OIT3, C1QTNF7, POLE, ZHX3, TCF3, SZRD1, TBL3, A1BG, FAM185A, GLT6D1, NECAB1, IRF8, PLXNB3, GPR17, EPM2AIP1,
HOXA10, UGT2B17, HAO2, ERG, CEP57L1, EBF3, OPALIN, ERAP1, ZFYVE26, OR4C45, MSLN, RTL5, POSTN, CLPP, FGFRL1, VEZF1, XPR1, ZNF667, CIB4, POLQ, TBX2, IFI44L, SLC6A18, FMO2, CTDP1,
ATP1B4, CTH, PISD, NADSYN1, DOP1A, B3GNT1, CASP6, LPAR1, SUN5, CPXM1, CCNC, ARSK, PEX7, UBE2U, FRAT1, FOXJ2, OR2T8, DUSP4, SGMS1, APOA1, SRD5A1, SRA1, GRIK1, C14orf39, LY9,
USP30, MFSD2A, HSBP1, DYNC2LI1, GREB1, GRK5, SLC44A2, AQP2, TPO, TBC1D10C, GNB3, CLK1, DCT, ZWINT, PPP1R26, TLL2, PIERCE2, SLC12A1, FCRL5, MYRF, NELL1, COP1, ZBTB1, MMGT1, MAGOHB,
MPZL1, LAD1, HSPA13, ASIC3, TXNDC2, CD36, IL36R, LILRB4, TM7SF3, ZBTB34, SLC25A29, TP73, SLC35F4, CASD1, NUDT17, RALGDS, TMEM236, PEA15, ZNF394, CRB1, MMRN1, FAP, HORMAD1, TXNDC17, CD300LG,
DNTT, CD79B, ECEL1, HPF1, SAR1A, ELF1, THAP4, CD84, CYBB, P2RY2, FKBP10, BMP10, FAM81B, THBS2, TMEM229A, RABIF, PRR16, CACNA1G, NOB1, CEACAM20, GJD4, TSKU, OLIG1, SLC30A5, TATDN3,
TP53INP1, LIMK1, ASTN1, BRD1, SEC61G, SLC2A8, PRKG2, MYO1A, HGH1, FMNL3, WDR43, FLT3LG, PHLPP1, CHD1L, TDRD1, SLC44A1, MARCHF7, CDC42EP2, PTPRH, INPP4B, SSUH2, ZMYND10, SCN5A, RNPEP, C6orf118,
CD300LB, WSB1, PHC3, TGFB1, XRRA1, WDFY4, ASPA, HENMT1, POLL, DNAJC4, ARVCF, CNIH4, FBXL13, RHBDL3, SDC3, CRNKL1, MLST8, MAGEL2, BIRC3, DCLRE1C, ZNF879, CDK2, PIWIL2, TSLP, GDF15,
SPAG7, HDGFL3, INSRR, ZBTB5, PLCD3, HERC6, LRRC15, DIXDC1, NR2F2, CCL25, PAPSS2, DNAAF9, BTG4, FCAMR, RBM45, DDX55, FAM221B, NMU, PDILT, NKAPD1, RAPSN, FNDC9, PPM1M, PLA2G3, MRGPRD,
P4HA2, CDH4, NMRAL1, BMP4, ZNF644, SEMA3A, SLC16A5, XPO1, TMEFF2, PRF1, ITGA10, DSG4, ZDHHC9, HOXB4, DNAH2, SMG7, BTLA, SYNGR2, POU2F3, JAK1, MRPL36, KIRREL3, SARDH, PTBP1, SLC39A11,
SNX31, TLR9, SMIM20, NPB, IGSF5, ACER2, NUDT7, KANK1, DCHS1, TYMS, PSMG1, CCT5, GABRG1, CHST3, RFXANK, PLIN4, POLR1D, CD207, CTNNB1, ANKRD22, CUL4A, C14orf180, PRLR, DCP1B, CSRP1,
ID4, LINS1, AGR2, DCTD, MMP27, SART1, DDX3X, CCDC27, SH3BP5L, MAP3K19, OR9Q1, PNOC, OR4K5, PIK3C2G, ADHFE1, CPNE3, C5orf34, SRSF11, SHC1, ADAM30, SLC40A1, GTSF1L, TMPO, FUBP3, PLXDC2,
ITGAM, RAD51B, VPS72, ZC3H12C, ZFYVE27, TEX22, ASB9, RCN1, CSPP1, GART, SUCO, SMYD1, DLG5, KNL1, PCED1B, SFI1, GPR153, GSTO2, PPWD1, MICALL1, SMURF2, XCR1, CSPG4, ORMDL1, GPC3,
MTCH1, GATA5, NDST1, ZNF423, TSPAN15, SCN3A, TM4SF20, DOCK10, SEMA5A, CYP21A2, DNAJC13, S1PR3, ASPM, CISD3, TNFRSF14, HAP1, OR51A7, DDX31, CAPN7, LCN6, ZNF689, FBXL18, PATL2, RSAD2, RIBC2,
VAX1, ZNF25, SETDB1, LOC100506944, CTC1, KDM5A, GAMT, PNISR, MAP3K1, ATXN1, MED11, MOSMO, IL36A, SLC38A10, RTKN, CCT2, TMC1, RTL6, PDS5B, SOCS3, AMD1, TREM2, RFTN1, DICER1, MEST,
ZDHHC12, CLEC12A, BBX, KLHL7, SNCAIP, ACMSD, RNF186, DNAH1, ADCY6, ZAN, TMED1, GPR101, ZCWPW2, RXFP3, TMPRSS11E, TRA2B, SEC61A2, CIMAP1A, CD163, PLEKHA3, CERS4, PAK1IP1, DONSON, RBM12, CERS5,
RREB1, EXOC3L4, DTX3, NAGS, IL17RD, AGPAT4, CHUK, SMIM5, PRG3, EXOC3L2, GDAP1L1, TPPP, CASP4, IL10RB, CCL17, TEX56P, GLDN, BRF2, AKNAD1, DNAH10, PICK1, AR, HS3ST1, ZNF280C, ERN1,
STOX1, ST7, ZFP30, ERCC1, WDR35, NOS3, ADGRG1, USP27X, FHL1, TNFRSF10A, CIP2A, RRM1, TRPC4, CARF, RMDN2, ARID3B, CAPN13, AOPEP, CCDC180, SERINC5, ARMC10, ZNF205, PPP6C, NPFFR2, ALG6,
IGFBPL1, GRTP1, ANGPTL4, FANCD2OS, P2RY1, DRC4, PUS7, AAMP, SOX8, SERPINB13, UQCC2, PIGS, PPP1R14C, E2F5, SKIDA1, MBD3L1, AVIL, NOL4L, PDGFC, HJV, FTSJ3, ESR2, TSGA13, NRP2, MAGEH1,
GALNT5, ALOX15, SSPOP, JAM2, TRAPPC11, ZNF169, MINDY4, CDR2L, RBBP6, BRWD3, DNAJB8, RAB3A, TDRD6, RNF111, MPV17L2, MGAM, SSBP1, LYPD5, PCDH8, NEU3, LRRIQ4, DRAXIN, REC114, PRKX, MCAM,
ALPK3, EGFL7, NT5C3A, AGGF1, PLA2G1B, HCRTR2, DNAH12, CWH43, PRDM4, DBR1, SERPINE2, SPCS2, POGLUT2, GLOD4, CRAMP1, LMOD3, F8, NOTCH4, ASB7, CXXC1, POLB, CREB5, DYNC2H1, PDXK, OR2B11,
CSN2, CA9, PLPP5, ASGR2, VSIG2, USHBP1, RAB31, NMUR2, CELSR3, LY6H, SGCD, TRIM21, QPCTL, FSCN3, CCDC15, FZD7, CADM1, URI1, C20orf173, PRRT4, TMEM215, HELZ, ZMYM5, PRPF19, VIT,
EPPIN, USF1, ALG14, LAMA3, MCUB, AGO2, CDRT4, LILRA5, TAGLN2, PLAC8, CNMD, CPXM2, RXFP2, AHCY, KISS1R, DDAH1, PAPPA2, EFCAB9, BORCS5, KRABD3, FCMR, PCDH19, LCMT2, TIFA, LIPG,
SPAG11B, CEBPA, MS4A2, IFT74, BPTF, SERAC1, ULK3, C1QC, WDR6, CCDC6, CEP170, ZBTB10, GNAI2, SETD4, XIRP1, C20orf141, MFSD1, COL11A2, NAA30, IL13RA2, CES4A, HNRNPH1, CCR4, ZFP64, ANAPC5,
TRPS1, BCL10, ILDR1, ERBB3, CXCL2, SURF4, PDX1, HEXB, LBR, CEBPE, SNX30, SRPK3, ATXN7, DDX50, MED16, TUBGCP3, CAPN6, EPS8L2, NR0B2, SESN3, SH2D6, TRPV2, DZIP3, BEX4, RER1,
HCAR2, PALLD, C19orf44, RYBP, SLC16A13, INTS14, AKIRIN1, SLC25A13, NPHP3, OPTC, UTP15, KLHL22, ZFR2, NUP160, FAM234B, SPATA31G1, ZNF287, SPIDR, GNG4, BAG2, POLR2C, MID2, AGL, UNC5D, CD300C,
TMC6, TSPAN7, SPZ1, SENP1, ZNF488, FAM110A, LRFN5, GOLGA5, GSTP1, BPI, PAK3, GPR55, HOXA6, IFIT1, LONRF3, IL6, WT1, TTC5, ZSWIM5, GBX2, ERBIN, TPCN2, CDKL4, BLOC1S2, MRPS11,
GDPD2, TRIB3, ALK, C7, ZFYVE21, PCNX3, STXBP4, USP11, COX19, AMN, CERS3, PNMA3, CNTLN, NRSN2, CNGB3, CDHR5, MTHFD2L, USP37, C16orf46, EDNRB, SLC26A1, ICE2, DCTN4, FBH1, PDLIM5,
GPX6, POT1, ARHGEF15, CYYR1, PKHD1L1, AMACR, CEP68, REV3L, RDH16, SERPINB9, LRP4, C1S, ACVRL1, ZNF770, TGDS, ANGPT4, MTIF3, CCL11, TNFAIP3, PABPN1, SERPINB8, NBAS, TCF21, ERICH3, FMO5,
LRRC72, TIAL1, BCAS1, RNF145, ATP13A5, CYP1A1, WDR45, IL1B, KLHL29, DDX18, NLRP9, SYT10, CHRNA2, NAA16, CSGALNACT1, NTSR2, NENF, PPDPF, POLR2K, CNTROB, GNL3L, WBP1, PHC1, SGMS2, SAMD14,
PRKAR2B, UMPS, NUS1, RPS23, CYP2J2, ZNF502, APP, AP3D1, CTCF, CNPY4, DSCAM, SEMA6A, CEP112, ALDOB, GPR50, AATF, HSD17B6, MOSPD3, CALCR, SGK1, ARPC1B, SELENOS, CHCHD3, MTG2, CNN2,
KIAA1328, FGF4, CFAP126, PNCK, PYGL, ZCCHC12, EDIL3, PGRMC1, CPB2, AQP8, PILRA, MICOS13, CRH, SDF4, ZBTB44, IFRD1, RNF183, PRPF6, VSIR, ALCAM, AADACL4, FYB1, CDKN2C, GNAT2, PGLS,
AURKAIP1, PIAS4, LYPD3, ECE2, OXT, DARS2, TASOR, PCDH18, KCNK10, INCENP, TFR2, ARHGEF10, HPGDS, ZFAND6, AVP, STXBP3, KLHL36, CD180, TMEM240, RFC5, ITGA2B, NUBPL, PENK, RIPK2, EPHX2,
ARL9, GAL3ST1, LRTM1, SLC25A10, RPL11, AGBL3, CDC14A

Low expression (678):
IGFN1, SCUBE3, OR10S1, PTGIR, PXMP4, CD226, GAL3ST4, FOXO4, DAB2IP, C8B, TOMM40L, SCFD2, RARA, SLC30A3, HSPB6, LRRC14B, FILIP1L, NOBOX, CFAP119, ZC3HAV1L, NFIB, RTN4RL2, ACOT1, RAB34, TSC22D2,
C1R, BRCC3, TMEM221, PRRG2, CPN2, CDKN2AIP, ARHGAP15, BMP5, B3GALNT2, TMEM60, ARHGEF28, STARD13, PC, C2orf76, TMEM139, SELENOO, DND1, HOXC13, PMS2, RAB2B, TRIM72, LRRC39, VNN1, ZNF672, SPAM1,
CCDC178, LRRIQ3, SCX, EPPIN-WFDC6, MRPS25, PDPN, TRDN, NKAP, COX10, TEDC2, SLA, DAPL1, CDV3, ZNF174, ARSA, SCNN1B, SLC10A3, VTI1A, ENDOV, EMILIN2, GCGR, KRT25, TMEM87A, FDXR, ANGPTL6,
GNA13, TXNDC15, UBE2F, CPEB1, ANXA1, WDFY2, H2BC7, SELENOT, NUDT5, PIGC, ZFP69, LARP6, RBM46, ABCA5, NFIC, IDI1, BFSP1, MME, PRDX4, SLC25A37, IL4I1, MAPKAPK3, SLC36A3, ACOT4, TAS2R39,
SMCR8, PRSS38, GNMT, UTP14A, ST8SIA5, TMEM106A, TPX2, ABCB6, NCF1, TIRAP, DEPDC1, AIFM1, DUOXA2, HFM1, FAM78A, SIAH3, OTUD4, GPR119, AGXT2, TLX3, NIPA2, ECSIT, GRAP2, RASL11B, ERCC6L2,
SPON2, MOSPD1, C8orf58, DMGDH, HMGCLL1, SLC25A46, ATP6V1G1, FBXO43, WNT8B, DVL3, SSTR3, KCTD14, YAE1, RBFA, GUCA1B, STK31, EML4, KLC2, TMEM135, MMS22L, FEM1A, GRIPAP1, HMOX2, LSMEM1, SOX21,
EPG5, SIPA1L3, VAV2, SPATA3, CRTAP, EIF2AK3, CARNS1, MICU1, DRAM2, GPN2, PLA2G2E, DDX20, TIMM21, MRPL18, UBE2W, DDX56, NLRP10, MAP3K13, MTX1, ICA1, APLNR, STARD5, SPATA21, TMT1B, PARP14,
SLC2A3, TMEM231, ZBTB18, JAGN1, LACTB, YOD1, EPGN, E2F4, RABEP2, PYCR1, ASAH2, WDR62, MGST3, CCDC127, COXFA4L2, SCGB1A1, FHL2, PELI2, OR13D1, TIGD5, MTCH2, HKDC1, ZNF382, RAB39A, PAN2,
PDZK1IP1, SELENOV, AGTR1, MAN1C1, CGAS, WARS1, OR4D6, FRMPD1, POFUT1, PTPN20, GTPBP10, PIWIL4, MRPL44, KATNIP, FOXH1, GORAB, FREM1, PANX3, LMAN2, PHLDA2, HPS6, ZNF260, CENPL, CD40LG, TMEM230,
INSR, MPZ, LRRCC1, MEX3C, CHPF, POFUT4, STN1, ACYP2, KLRG2, STK35, FDXACB1, NAPRT, B4GALNT3, FBXO40, ARL8B, DCUN1D1, TMEM140, CIAPIN1, TMEM267, PRXL2C, ADAMTS14, ZG16, RAB4A, MELK, SNAP23,
COQ6, PSPH, UAP1, CYP2S1, ADAT2, NOTUM, TIPARP, SNX12, CAD, DNAH14, CLRN1, ZNF354A, NECAB3, KCNE2, CXCR2, TSEN2, RIPPLY2, PIGG, IRF9, URB2, HPGD, GABPB2, A1CF, NAA60, POLDIP2,
NR6A1, NAA20, ADAD1, METRNL, POLR1B, GDI2, CEP85, SLC25A5, SOCS5, SNX5, LOC100129361, UBE2Q1, KDM8, CD164L2, ITIH4, PAXBP1, METTL13, SIRT3, RWDD4, BOP1, TRAF3IP3, GLMP, PRKCI, MOB1B, PEAR1,
PRR32, ZFP2, HOXD12, AGMAT, CHCHD1, RNF112, MINPP1, MSRB2, SRP19, MROH6, CFD, ST3GAL5, UFM1, LRCH4, CBY2, WASHC5, MYADM, NSUN5, TCF23, ZC3H8, TMEM143, CSNK2B, TPT1, TSEN54, MAB21L4,
SYTL1, RTBDN, LATS1, MRPS24, LIFR, AFAP1, TTC23L, SLU7, CHCHD5, EMILIN3, F2RL3, ALG1, SCYL3, THG1L, SYN1, FHIP1A, ORC6, CCDC89, SRP54, GLE1, AHNAK2, SPRYD4, AKT1S1, HOGA1, TELO2,
KCNB2, DAPK3, NUP155, UNKL, STAB2, LTB, TLK1, SMOX, FCGBP, CCDC70, FOXR2, SFTPC, AIRE, LRRN4CL, IGFBP6, FNDC10, SLC10A6, FOXP3, GLRX3, NRCAM, GFRA4, ATP5MC1, NDUFAF3, PGAP3, RAB19,
ZBTB48, RBMX, CASTOR1, PLAU, SGF29, OTUB2, TRNP1, ACSL6, NDUFS4, SNF8, RBPMS2, ATP6V0D2, BCHE, ECM1, CRPPA, MED23, COXFA4L3, FNDC4, MZB1, BBLN, ADGRG3, SCMH1, CANT1, APOA4, RHOBTB1,
CNTD1, TK1, DDX1, WEE1, DPY30, VPS41, TMEM218, TBC1D12, PFKFB2, PDIA5, KLHL27, HARBI1, TMEM80, SLC29A4, GUK1, ATP2A3, NCBP3, DLX5, PIGW, UNC50, FGG, TASL, BBOF1, PADI1, OR6B1,
ADARB1, MINDY1, AQP11, ZFAT, CPN1, ADAM21, CCDC102A, TMPRSS6, C8A, TP53INP2, OTUD6B, TMEM150B, EEA1, IPMK, WDR18, REEP6, FBXW5, B4GALT2, CFAP57, MOB3C, TMEM165, KIF12, SLCO4A1, LPAR2, KRT73,
SERTAD3, ABO, NR1D1, FAM124B, PHTF1, ATP6V1H, NTNG2, WDR73, SULT2B1, PAM16, CCDC126, MRPL24, FOXI2, GPR18, TUSC1, ETNK2, CRLF1, SLC25A41, TP53BP2, NOX1, NUP54, TGFB3, TBC1D22A, SERPINA6, ARHGAP22,
NIPBL, ASGR1, SPDL1, MIEN1, AFF1, SMG8, CCDC33, RNF34, LPCAT4, BMAL1, CD8A, EEFSEC, SIGMAR1, DHX16, ACADL, DCPS, NOX3, PTER, DRAM1, METTL15, DDX51, ACTL7A, HYCC2, ATP1A1, VSIG10,
BABAM1, SLC4A10, NAA15, ST3GAL3, ARHGAP44, TENT4A, OSBPL7, MARF1, COX6B1, S100A9, KRT82, PRDM5, ZNF711, RNF126, ZNHIT1, PRRT3, CCNE1, KLK8, AMBN, GARIN2, CABLES2, CHRNA5, CTR9, ZC3H4, TYW1,
TRAPPC2, FNBP4, SPICE1, AFF3, GPCPD1, ABHD16B, IKBKB, THOC7, SCUBE1, HNRNPH2, SPRED2, ZIK1, LRRC10B, HDDC2, USP42, FIRRM, OCSTAMP, COQ5, SH3TC2, KYAT1, TIGAR, TSPEAR, PROX2, NMNAT1, NR1I3,
TNK1, SOX30, A4GNT, INTS6L, TGFBRAP1, BCAT2, B3GNT4, LKAAEAR1, ANKRD46, CCNH, BFAR, LDAH, WDR31, CEP43, EIF3J, BCDIN3D, MFAP4, PARPBP, OR1N2, ACACB, GLCCI1, MAP7D2, BAX, FBXL21P, S1PR4,
VSIG8, OSGEPL1, CCDC186, SVIL, ATG16L1, COMMD1, CAMK1D, DTX3L, PLEKHO1, EPPK1, LYPLA2, PPP4R3B, ZZZ3, RNF185, OBSCN, ZYX, LRRC32, TMEM217, C1GALT1, GPR150, PLK1, CERK, SSU72, NAPG, TM4SF4,
IL12B, PRPF8, GPHB5, NEK9, MRPS33, IL25, ARMCX5, LIG4, ABCB9, STAT1, CBFA2T2, TUBD1, COPB2, GPR157, ZFYVE9, DSN1, RIBC1, NR4A1, FOXI1, HEXA, MINDY3, COQ8A, DDI2, SYAP1, HEBP2,
PXN, THEM6, PTPN22, WDR59, SWSAP1, IFT20, NAIF1, FAAP24, TRIM29, FEZF2, SLC25A36, C2orf80, F5, WSB2, MANBAL, FITM2, ZNF627, UGP2, DQX1, B3GNT3, PRR14L, DIPK2A, ATP4A, HSPBAP1, TXNL4A,
SOX15, MCM9, TAX1BP1, C1QL4, FAM120A, NOP53, CSRNP1, JAK2, GTF2E1, SUN2, TSLIG1, CCSER2, NLRX1, TNPO2, CDKN2B, TDRD9, PPP2R3C, ANKRD12, BNIP1, PPM1K, TRAK1, MARK1, ADRA2C, CASQ1, OARD1,
CISD1, TNFSF12, ABLIM2

Gene list: Bed nucleus of the anterior commissure
